PMC6438015-13148 2019 651 MOESM10 ESM.xlsx-Sheet1-TableS4 Expression Of Candidate Genes Significantly Associated With ERG Fusion Status ERG
Homo sapiens, Enrichr library Rummagene transcription factors

Study: PMC6438015
Set type: gene sets mined from supplementary tables of open-access papers
Resource: https://rummagene.com/

Genes (14):
- ARSB (arylsulfatase B)
- CDKL2 (cyclin dependent kinase like 2)
- COL14A1 (collagen type XIV alpha 1 chain)
- CRACR2A (calcium release activated channel regulator 2A)
- DDIT4L (DNA damage inducible transcript 4 like)
- EML1 (EMAP like 1)
- GRAMD1B (GRAM domain containing 1B)
- IGSF9B (immunoglobulin superfamily member 9B)
- KCNQ3 (potassium voltage-gated channel subfamily Q member 3)
- MGLL (monoglyceride lipase)
- RIPOR2 (RHO family interacting cell polarization regulator 2)
- STXBP5L (syntaxin binding protein 5L)
- TAF4B (TATA-box binding protein associated factor 4b)
- VPS35L (VPS35 endosomal protein sorting factor like)
